# Combined immunodeficiency due to TFRC deficiency

Organism: Homo sapiens
Source: Orphanet rare diseases and associated genes

A rare genetic combined T and B cell immunodeficiency characterized by life-threatening infections due to disrupted transferrin receptor 1 endocytosis, resulting in defective cellular iron transport and impaired T and B cell function. Patients present with early-onset chronic diarrhea, severe recurrent infections, and failure to thrive. Laboratory studies reveal hypo- or agammaglobulinemia, normal lymphocyte counts but decreased numbers of memory B cells, intermittent neutropenia and thrombocytopenia, and mild anemia (resistant to iron supplementation) with low mean corpuscular volume.

Associated genes (1):
- TFRC (transferrin receptor): disease-causing germline mutation(s), PMID:26642240

Identifier: ORPHA:476113
Parent terms: is a Combined immunodeficiency with low immunoglobulins and normal B cells
